positive regulation of telomere maintenance
Homo sapiens, Harmonizome dataset GO Biological Process Annotations 2025

Any process that activates or increases the frequency, rate or extent of a process that affects and monitors the activity of telomeric proteins and the length of telomeric DNA. (Gene Ontology, GO_0032206)

Link: http://amigo.geneontology.org/amigo/term/GO:0032206
Set type: biological process
Association: gene-biological process associations from curated gene annotations
Measurement: association by literature curation

Genes (56):
ACD, ACTL6A, ACTR5, ACTR8, ARTN, ATM, ATRX, AURKB, DHX36, ERCC1, GNL3, HNRNPA2B1, HNRNPD, INO80, INO80B, INO80C, INO80D, INO80E, KLF4, MAP2K7, MAP3K4, MAPK1, MAPK15, MAPK3, MAPKAPK5,
MCRS1, MRE11, MYC, NABP2, NAF1, NEK2, NEK7, NFRKB, NVL, PKIB, PML, PNKP, POT1, PPP1R10, PRKCQ, RAD50, RTEL1, RUVBL1, RUVBL2, SIRT6, SLX1A, SLX4, TERF1, TERF2, TERF2IP,
TFPT, TINF2, TNKS, TNKS2, UCHL5, YY1
